Organism: Homo sapiens
Source: CellMarker 2.0
Tissue: Pancreas
Condition: Pancreatic Ductal Adenocarcinoma

Marker genes (2):
- FOXP3 (forkhead box P3): experiment (PMID 33986743)
- IL2RA (interleukin 2 receptor subunit alpha): experiment (PMID 33986743)

Cell type: Regulatory T(Treg) cell, Pancreas, Pancreatic Ductal Adenocarcinoma
Cell Ontology: CL:0000815
Papers: Identification, Validation, and Utilization of Immune Cells in Pancreatic Ductal Adenocarcinoma Based on Marker Genes. Frontiers in immunology 2021 (PMID 33986743)
